PD083688
Homo sapiens, Probes & Drugs

Targets (4):
- PTGER3 (prostaglandin E receptor 3): biochemical pActivity 7.96
- PTGER2 (prostaglandin E receptor 2): biochemical pActivity 5.28
- PTGER4 (prostaglandin E receptor 4): biochemical pActivity 5.75
- PTGER1 (prostaglandin E receptor 1): biochemical pActivity 4.8
